Phenotype: chromosome/plasmid maintenance: decreased (part 1 of 7)
Species: Saccharomyces cerevisiae S288C
Database: Saccharomyces Genome Database phenotype annotations
Description: The stable maintenance of chromosomes or plasmids.
Child terms with annotated genes: chromosome/plasmid maintenance: decreased (doxycycline) (110); chromosome/plasmid maintenance: decreased (methyl methanesulfonate) (28); chromosome/plasmid maintenance: decreased (nocodazole) (3); chromosome/plasmid maintenance: decreased (benomyl) (3); chromosome/plasmid maintenance: decreased (radicicol) (1)

Genes whose perturbation gives this phenotype (820):
- RPL41B: null, heterozygous diploid, systematic mutation set, diploid bimater (BiM) assay, haploinsufficiency results in chromosome instability (CIN); scored >= 2 standard deviations above th PMID:23825022
- UBC1: null, heterozygous diploid, systematic mutation set, diploid bimater (BiM) assay, haploinsufficiency results in chromosome instability (CIN); scored >= 2 standard deviations above th PMID:23825022
- RMD8: null, heterozygous diploid, systematic mutation set, diploid bimater (BiM) assay, haploinsufficiency results in chromosome instability (CIN); scored >= 2 standard deviations above th PMID:23825022
- RAD55: null, heterozygous diploid, >2-fold increase in the rate of chromosome loss, indicative of chromosome instability (CIN) PMID:18245329; null, classical genetics, increase in chromosome instability (CIN) relative to wt using a single-cell quantitative chromosome  PMID:36350688
- RCK1: null, heterozygous diploid, systematic mutation set, diploid bimater (BiM) assay, haploinsufficiency results in chromosome instability (CIN); scored >= 2 standard deviations above th PMID:23825022; overexpression, heterozygous diploid, systematic mutation set, mean frequency of loss of heterozygosity (LOH) at the CAN1 locus increased at least 2-fold; frequent PMID:30244280
- PSH1: null, classical genetics, 8-fold increase in chromosome instability (CIN) relative to wt using a single-cell quantitative chro PMID:36350688
- PHD1: overexpression, systematic mutation set, a-like faker (ALF) assay, dosage chromosome instability (dCIN) involving chromosome loss, rearrangement and/or gene conversion PMID:27551064; overexpression, systematic mutation set, chromosome transmission fidelity (CTF) assay, dosage chromosome instability (dCIN) involving chromosome loss PMID:27551064
- RFC1: overexpression, systematic mutation set, a-like faker (ALF) assay, dosage chromosome instability (dCIN) involving chromosome loss, rearrangement and/or gene conversion PMID:27551064; overexpression, systematic mutation set, chromosome transmission fidelity (CTF) assay, dosage chromosome instability (dCIN) involving chromosome loss PMID:27551064
- CSE2: null, classical genetics, increase in chromosome instability (CIN) relative to wt using a single-cell quantitative chromosome  PMID:36350688
- CMR1 (Cmr1p): null, heterozygous diploid, systematic mutation set, diploid bimater (BiM) assay, haploinsufficiency results in chromosome instability (CIN); scored >= 2 standard deviations above th PMID:23825022
- SCM3: overexpression, systematic mutation set, a-like faker (ALF) assay, dosage chromosome instability (dCIN) involving chromosome loss, rearrangement and/or gene conversion PMID:27551064
- SCY1: null, heterozygous diploid, systematic mutation set, diploid bimater (BiM) assay, haploinsufficiency results in chromosome instability (CIN); scored >= 2 standard deviations above th PMID:23825022
- BOP3: overexpression, systematic mutation set, chromosome transmission fidelity (CTF) assay, dosage chromosome instability (dCIN) involving chromosome loss PMID:27551064
- AST2: null, heterozygous diploid, systematic mutation set, diploid bimater (BiM) assay, haploinsufficiency results in chromosome instability (CIN); scored >= 2 standard deviations above th PMID:23825022
- LSM8: overexpression, systematic mutation set, chromosome transmission fidelity (CTF) assay, dosage chromosome instability (dCIN) involving chromosome loss PMID:27551064
- CHL4: unspecified, classical genetics, frequency of artificial circular minichromosome loss elevated 15-fold relative to wildtype PMID:3064490; null, classical genetics, 177-fold increase in chromosome instability (CIN) relative to wt using a single-cell quantitative ch PMID:36350688
- YNL140C: null, classical genetics, increase in chromosome instability (CIN) relative to wt using a single-cell quantitative chromosome  PMID:36350688
- HUG1: overexpression, systematic mutation set, a-like faker (ALF) assay, dosage chromosome instability (dCIN) involving chromosome loss, rearrangement and/or gene conversion PMID:27551064
- RPL36B: null, heterozygous diploid, systematic mutation set, diploid bimater (BiM) assay, haploinsufficiency results in chromosome instability (CIN); scored >= 2 standard deviations above th PMID:23825022
- CTF3: unspecified, classical genetics, artificial circular minichromosome instability elevated 15-fold relative to wildtype due to nondisju PMID:3064490; null, classical genetics PMID:24385296; null, heterozygous diploid, systematic mutation set, >1.5 fold increase in mini-chromosome loss relative to wt, using a single-cell quantitative chromoso PMID:25823586; 1 more
- AMN1: overexpression, systematic mutation set, a-like faker (ALF) assay, dosage chromosome instability (dCIN) involving chromosome loss, rearrangement and/or gene conversion PMID:27551064; overexpression, systematic mutation set, chromosome transmission fidelity (CTF) assay, dosage chromosome instability (dCIN) involving chromosome loss PMID:27551064
- STT4: null, heterozygous diploid, systematic mutation set, diploid bimater (BiM) assay, haploinsufficiency results in chromosome instability (CIN); scored >= 2 standard deviations above th PMID:23825022
- ESS1: null, heterozygous diploid, systematic mutation set, diploid bimater (BiM) assay, haploinsufficiency results in chromosome instability (CIN); scored >= 2 standard deviations above th PMID:23825022
- CRM1: overexpression, systematic mutation set, a-like faker (ALF) assay, dosage chromosome instability (dCIN) involving chromosome loss, rearrangement and/or gene conversion PMID:27551064
- PEX11: overexpression, systematic mutation set, chromosome transmission fidelity (CTF) assay, dosage chromosome instability (dCIN) involving chromosome loss PMID:27551064
- KAR9: overexpression, systematic mutation set, a-like faker (ALF) assay, dosage chromosome instability (dCIN) involving chromosome loss, rearrangement and/or gene conversion PMID:27551064; overexpression, systematic mutation set, chromosome transmission fidelity (CTF) assay, dosage chromosome instability (dCIN) involving chromosome loss PMID:27551064
- YJL028W: null, heterozygous diploid, systematic mutation set, diploid bimater (BiM) assay, haploinsufficiency results in chromosome instability (CIN); scored >= 2 standard deviations above th PMID:23825022; null, heterozygous diploid, systematic mutation set, >1.5 fold increase in mini-chromosome loss relative to wt, using a single-cell quantitative chromoso PMID:25823586
- ATO2: overexpression, classical genetics, >1.5 fold increase in mini-chromosome loss relative to wt, using a single-cell quantitative chromoso PMID:25823586
- YPL080C: null, heterozygous diploid, systematic mutation set, >1.5 fold increase in mini-chromosome loss relative to wt, using a single-cell quantitative chromoso PMID:25823586
- ELP4: overexpression, systematic mutation set, a-like faker (ALF) assay, dosage chromosome instability (dCIN) involving chromosome loss, rearrangement and/or gene conversion PMID:27551064; overexpression, systematic mutation set, chromosome transmission fidelity (CTF) assay, dosage chromosome instability (dCIN) involving chromosome loss PMID:27551064
- ASI3: overexpression, classical genetics, >1.5 fold increase in mini-chromosome loss relative to wt, using a single-cell quantitative chromoso PMID:25823586
- IRA1: null, heterozygous diploid, systematic mutation set, diploid bimater (BiM) assay, haploinsufficiency results in chromosome instability (CIN); scored >= 2 standard deviations above th PMID:23825022
- CUR1: overexpression, systematic mutation set, a-like faker (ALF) assay, dosage chromosome instability (dCIN) involving chromosome loss, rearrangement and/or gene conversion PMID:27551064; overexpression, systematic mutation set, chromosome transmission fidelity (CTF) assay, dosage chromosome instability (dCIN) involving chromosome loss PMID:27551064
- TDP1: overexpression, classical genetics, a-like faker (ALF) assay, dosage chromosome instability (dCIN) involving chromosome loss, chromosomal rearrangement and/or gen PMID:27551064; overexpression, systematic mutation set, a-like faker (ALF) assay, dosage chromosome instability (dCIN) involving chromosome loss, rearrangement and/or gene conversion PMID:27551064; overexpression, systematic mutation set, chromosome transmission fidelity (CTF) assay, dosage chromosome instability (dCIN) involving chromosome loss PMID:27551064
- RGD1: overexpression, systematic mutation set, a-like faker (ALF) assay, dosage chromosome instability (dCIN) involving chromosome loss, rearrangement and/or gene conversion PMID:27551064
- NSL1: overexpression, heterozygous diploid, systematic mutation set, mean frequency of loss of heterozygosity (LOH) at the CAN1 locus increased at least 2-fold; frequent PMID:30244280
- RPL24B: null, classical genetics, increase in chromosome instability (CIN) relative to wt using a single-cell quantitative chromosome  PMID:36350688
- MRPS18: overexpression, systematic mutation set, a-like faker (ALF) assay, dosage chromosome instability (dCIN) involving chromosome loss, rearrangement and/or gene conversion PMID:27551064
- RAD52: null, classical genetics, 126-fold increase in the rate of gross chromosomal rearrangement (GCR), indicative of genome instabi PMID:11429610
- PEX34: overexpression, systematic mutation set, a-like faker (ALF) assay, dosage chromosome instability (dCIN) involving chromosome loss, rearrangement and/or gene conversion PMID:27551064; overexpression, systematic mutation set, chromosome transmission fidelity (CTF) assay, dosage chromosome instability (dCIN) involving chromosome loss PMID:27551064
- IRC20: null, classical genetics, decreased segregation efficiency of a His3MX6 marker-containing version of the endogenous 2-μm plasm PMID:33330615; reduction of function, classical genetics, plasmid segregation efficiency of a His3MX6 marker-containing version of the endogenous 2-μm plasmid PMID:33330615; null, homozygous diploid, small (1.6-fold) but statistically significant loss of heterozygosity (LOH) in S288c/YJM789 hybrid m PMID:39098164
- PTI1: null, heterozygous diploid, systematic mutation set, diploid bimater (BiM) assay, haploinsufficiency results in chromosome instability (CIN); scored >= 2 standard deviations above th PMID:23825022
- PET111: null, heterozygous diploid, systematic mutation set, diploid bimater (BiM) assay, haploinsufficiency results in chromosome instability (CIN); scored >= 2 standard deviations above th PMID:23825022
- MSG5: null, heterozygous diploid, systematic mutation set, diploid bimater (BiM) assay, haploinsufficiency results in chromosome instability (CIN); scored >= 2 standard deviations above th PMID:23825022
- MSN5: overexpression, systematic mutation set, a-like faker (ALF) assay, dosage chromosome instability (dCIN) involving chromosome loss, rearrangement and/or gene conversion PMID:27551064; overexpression, systematic mutation set, chromosome transmission fidelity (CTF) assay, dosage chromosome instability (dCIN) involving chromosome loss PMID:27551064
- CLN1: overexpression, systematic mutation set, chromosome transmission fidelity (CTF) assay, dosage chromosome instability (dCIN) involving chromosome loss PMID:27551064
- NAT4: null, heterozygous diploid, systematic mutation set, diploid bimater (BiM) assay, haploinsufficiency results in chromosome instability (CIN); scored >= 2 standard deviations above th PMID:23825022; null, heterozygous diploid, systematic mutation set, >1.5 fold increase in mini-chromosome loss relative to wt, using a single-cell quantitative chromoso PMID:25823586
- MET3: null, heterozygous diploid, systematic mutation set, diploid bimater (BiM) assay, haploinsufficiency results in chromosome instability (CIN); scored >= 2 standard deviations above th PMID:23825022; null, heterozygous diploid, systematic mutation set, >1.5 fold increase in mini-chromosome loss relative to wt, using a single-cell quantitative chromoso PMID:25823586
- MAP2: null, heterozygous diploid, systematic mutation set, diploid bimater (BiM) assay, haploinsufficiency results in chromosome instability (CIN); scored >= 2 standard deviations above th PMID:23825022; null, heterozygous diploid, systematic mutation set, >1.5 fold increase in mini-chromosome loss relative to wt, using a single-cell quantitative chromoso PMID:25823586
- MRC1: null, heterozygous diploid, >2-fold increase in the rate of chromosome loss, indicative of chromosome instability (CIN) PMID:18245329; overexpression, systematic mutation set, chromosome transmission fidelity (CTF) assay, dosage chromosome instability (dCIN) involving chromosome loss PMID:27551064
- STE50: null, heterozygous diploid, systematic mutation set, >1.5 fold increase in mini-chromosome loss relative to wt, using a single-cell quantitative chromoso PMID:25823586
- VPS35: overexpression, classical genetics, >1.5 fold increase in mini-chromosome loss relative to wt, using a single-cell quantitative chromoso PMID:25823586; null, heterozygous diploid, increase in mini-chromosome loss relative to wt, using a single-cell quantitative chromosome transmi PMID:25823586
- MSH5: null, heterozygous diploid, >2-fold increase in the rate of chromosome loss, indicative of chromosome instability (CIN) PMID:18245329; null, heterozygous diploid, systematic mutation set, diploid bimater (BiM) assay, haploinsufficiency results in chromosome instability (CIN); scored >= 2 standard deviations above th PMID:23825022; null, heterozygous diploid, systematic mutation set, >1.5 fold increase in mini-chromosome loss relative to wt, using a single-cell quantitative chromoso PMID:25823586
- YVH1: null, heterozygous diploid, systematic mutation set, diploid bimater (BiM) assay, haploinsufficiency results in chromosome instability (CIN); scored >= 2 standard deviations above th PMID:23825022; null, heterozygous diploid, systematic mutation set, >1.5 fold increase in mini-chromosome loss relative to wt, using a single-cell quantitative chromoso PMID:25823586
- SGO1: overexpression, systematic mutation set, a-like faker (ALF) assay, dosage chromosome instability (dCIN) involving chromosome loss, rearrangement and/or gene conversion PMID:27551064; overexpression, systematic mutation set, chromosome transmission fidelity (CTF) assay, dosage chromosome instability (dCIN) involving chromosome loss PMID:27551064; null, classical genetics, 30-fold increase in chromosome instability (CIN) relative to wt using a single-cell quantitative chr PMID:36350688
- PET130: null, heterozygous diploid, systematic mutation set, diploid bimater (BiM) assay, haploinsufficiency results in chromosome instability (CIN); scored >= 2 standard deviations above th PMID:23825022
- SFI1: overexpression, systematic mutation set, chromosome transmission fidelity (CTF) assay, dosage chromosome instability (dCIN) involving chromosome loss PMID:27551064
- RAP1: reduction of function, classical genetics, elevated chromosome loss rates PMID:1406688; overexpression, classical genetics, chromosome loss rate ~20x higher than control PMID:2225074
- MET7: null, classical genetics, 39-fold increase in GCRs using the standard assay, and 177-fold increase using a post-duplication GC PMID:31647103
- EXP1: null, heterozygous diploid, systematic mutation set, diploid bimater (BiM) assay, haploinsufficiency results in chromosome instability (CIN); scored >= 2 standard deviations above th PMID:23825022; null, heterozygous diploid, systematic mutation set, >1.5 fold increase in mini-chromosome loss relative to wt, using a single-cell quantitative chromoso PMID:25823586
- AAC3: null, heterozygous diploid, systematic mutation set, diploid bimater (BiM) assay, haploinsufficiency results in chromosome instability (CIN); scored >= 2 standard deviations above th PMID:23825022
- SHS1 (septin SHS1): null, classical genetics, in budding cells, decreased plasmid retention in the mother cell PMID:18660802
- YMR242W-A: null, heterozygous diploid, systematic mutation set, diploid bimater (BiM) assay, haploinsufficiency results in chromosome instability (CIN); scored >= 2 standard deviations above th PMID:23825022
- SKI8: null, heterozygous diploid, systematic mutation set, diploid bimater (BiM) assay, haploinsufficiency results in chromosome instability (CIN); scored >= 2 standard deviations above th PMID:23825022; null, heterozygous diploid, systematic mutation set, >1.5 fold increase in mini-chromosome loss relative to wt, using a single-cell quantitative chromoso PMID:25823586
- HST4: overexpression, systematic mutation set, a-like faker (ALF) assay, dosage chromosome instability (dCIN) involving chromosome loss, rearrangement and/or gene conversion PMID:27551064; overexpression, systematic mutation set, chromosome transmission fidelity (CTF) assay, dosage chromosome instability (dCIN) involving chromosome loss PMID:27551064
- BIM1: null, classical genetics, loss rate of 2 micron-derived reporter plasmid increased 2.5 to 3-fold relative to wt PMID:28004422; null, classical genetics, 11-fold increase in chromosome instability (CIN) relative to wt using a single-cell quantitative chr PMID:36350688
- DAT1 (Dat1p): overexpression, systematic mutation set, chromosome transmission fidelity (CTF) assay, dosage chromosome instability (dCIN) involving chromosome loss PMID:27551064
- YLR123C: null, heterozygous diploid, systematic mutation set, >1.5 fold increase in mini-chromosome loss relative to wt, using a single-cell quantitative chromoso PMID:25823586
- RAD1: null, heterozygous diploid, >2-fold increase in the rate of chromosome loss, indicative of chromosome instability (CIN) PMID:18245329
- NBA1 (Nba1p): null, classical genetics, increase in chromosome instability (CIN) relative to wt using a single-cell quantitative chromosome  PMID:36350688
- RHO1: null, heterozygous diploid, systematic mutation set, diploid bimater (BiM) assay, haploinsufficiency results in chromosome instability (CIN); scored >= 2 standard deviations above th PMID:23825022
- RPL9B: null, heterozygous diploid, systematic mutation set, diploid bimater (BiM) assay, haploinsufficiency results in chromosome instability (CIN); scored >= 2 standard deviations above th PMID:23825022; null, heterozygous diploid, systematic mutation set, >1.5 fold increase in mini-chromosome loss relative to wt, using a single-cell quantitative chromoso PMID:25823586
- PRP3: null, heterozygous diploid, systematic mutation set, diploid bimater (BiM) assay, haploinsufficiency results in chromosome instability (CIN); scored >= 2 standard deviations above th PMID:23825022
- RTR2: null, heterozygous diploid, >2-fold increase in the rate of chromosome loss, indicative of chromosome instability (CIN) PMID:18245329; null, heterozygous diploid, systematic mutation set, >1.5 fold increase in mini-chromosome loss relative to wt, using a single-cell quantitative chromoso PMID:25823586
- NDC80: overexpression, systematic mutation set, a-like faker (ALF) assay, dosage chromosome instability (dCIN) involving chromosome loss, rearrangement and/or gene conversion PMID:27551064; overexpression, systematic mutation set, chromosome transmission fidelity (CTF) assay, dosage chromosome instability (dCIN) involving chromosome loss PMID:27551064
- SCD5: overexpression, systematic mutation set, a-like faker (ALF) assay, dosage chromosome instability (dCIN) involving chromosome loss, rearrangement and/or gene conversion PMID:27551064; overexpression, systematic mutation set, chromosome transmission fidelity (CTF) assay, dosage chromosome instability (dCIN) involving chromosome loss PMID:27551064
- HRB1: null, heterozygous diploid, systematic mutation set, diploid bimater (BiM) assay, haploinsufficiency results in chromosome instability (CIN); scored >= 2 standard deviations above th PMID:23825022
- KAP122: overexpression, systematic mutation set, a-like faker (ALF) assay, dosage chromosome instability (dCIN) involving chromosome loss, rearrangement and/or gene conversion PMID:27551064; overexpression, systematic mutation set, chromosome transmission fidelity (CTF) assay, dosage chromosome instability (dCIN) involving chromosome loss PMID:27551064
- TEF2: null, heterozygous diploid, systematic mutation set, diploid bimater (BiM) assay, haploinsufficiency results in chromosome instability (CIN); scored >= 2 standard deviations above th PMID:23825022
- UBC13: null, heterozygous diploid, systematic mutation set, >1.5 fold increase in mini-chromosome loss relative to wt, using a single-cell quantitative chromoso PMID:25823586
- MRPL1: null, heterozygous diploid, systematic mutation set, diploid bimater (BiM) assay, haploinsufficiency results in chromosome instability (CIN); scored >= 2 standard deviations above th PMID:23825022
- SED1: null, heterozygous diploid, systematic mutation set, diploid bimater (BiM) assay, haploinsufficiency results in chromosome instability (CIN); scored >= 2 standard deviations above th PMID:23825022
- AHT1: null, heterozygous diploid, systematic mutation set, diploid bimater (BiM) assay, haploinsufficiency results in chromosome instability (CIN); scored >= 2 standard deviations above th PMID:23825022; null, heterozygous diploid, systematic mutation set, >1.5 fold increase in mini-chromosome loss relative to wt, using a single-cell quantitative chromoso PMID:25823586
- LCL3 (Lcl3p): overexpression, systematic mutation set, a-like faker (ALF) assay, dosage chromosome instability (dCIN) involving chromosome loss, rearrangement and/or gene conversion PMID:27551064
- ZIP1: overexpression, systematic mutation set, a-like faker (ALF) assay, dosage chromosome instability (dCIN) involving chromosome loss, rearrangement and/or gene conversion PMID:27551064; overexpression, systematic mutation set, chromosome transmission fidelity (CTF) assay, dosage chromosome instability (dCIN) involving chromosome loss PMID:27551064
- CIN2 (GTPase-activating protein CIN2): null, classical genetics, reduced temperature (11°C), increased frequency of chromosome loss in strain disomic for chromosome III; indicative of chromosom PMID:2403635
- CHL1: null, heterozygous diploid, systematic mutation set, >1.5 fold increase in mini-chromosome loss relative to wt, using a single-cell quantitative chromoso PMID:25823586; null, classical genetics, increase in chromosome instability (CIN) relative to wt using a single-cell quantitative chromosome  PMID:36350688
- CHP1: null, heterozygous diploid, systematic mutation set, diploid bimater (BiM) assay, haploinsufficiency results in chromosome instability (CIN); scored >= 2 standard deviations above th PMID:23825022
- IKI1: overexpression, systematic mutation set, a-like faker (ALF) assay, dosage chromosome instability (dCIN) involving chromosome loss, rearrangement and/or gene conversion PMID:27551064
- NUP2: null, heterozygous diploid, systematic mutation set, diploid bimater (BiM) assay, haploinsufficiency results in chromosome instability (CIN); scored >= 2 standard deviations above th PMID:23825022; null, heterozygous diploid, systematic mutation set, >1.5 fold increase in mini-chromosome loss relative to wt, using a single-cell quantitative chromoso PMID:25823586
- HMS1: overexpression, systematic mutation set, a-like faker (ALF) assay, dosage chromosome instability (dCIN) involving chromosome loss, rearrangement and/or gene conversion PMID:27551064; overexpression, systematic mutation set, chromosome transmission fidelity (CTF) assay, dosage chromosome instability (dCIN) involving chromosome loss PMID:27551064
- CCR4: null, heterozygous diploid, systematic mutation set, diploid bimater (BiM) assay, haploinsufficiency results in chromosome instability (CIN); scored >= 2 standard deviations above th PMID:23825022
- SUN4: null, classical genetics, increase in chromosome instability (CIN) relative to wt using a single-cell quantitative chromosome  PMID:36350688
- SYF1: null, heterozygous diploid, >2-fold increase in the rate of chromosome loss, indicative of chromosome instability (CIN) PMID:18245329
- TOM70: overexpression, systematic mutation set, a-like faker (ALF) assay, dosage chromosome instability (dCIN) involving chromosome loss, rearrangement and/or gene conversion PMID:27551064; overexpression, systematic mutation set, chromosome transmission fidelity (CTF) assay, dosage chromosome instability (dCIN) involving chromosome loss PMID:27551064
- UBX4: overexpression, systematic mutation set, a-like faker (ALF) assay, dosage chromosome instability (dCIN) involving chromosome loss, rearrangement and/or gene conversion PMID:27551064
- BMT6: overexpression, systematic mutation set, a-like faker (ALF) assay, dosage chromosome instability (dCIN) involving chromosome loss, rearrangement and/or gene conversion PMID:27551064
- BFA1: null, heterozygous diploid, systematic mutation set, diploid bimater (BiM) assay, haploinsufficiency results in chromosome instability (CIN); scored >= 2 standard deviations above th PMID:23825022
- HAC1: null, heterozygous diploid, >2-fold increase in the rate of chromosome loss, indicative of chromosome instability (CIN) PMID:18245329
- RTT103: null, classical genetics, increase in chromosome instability (CIN) relative to wt using a single-cell quantitative chromosome  PMID:36350688
- DIC1: null, heterozygous diploid, systematic mutation set, >1.5 fold increase in mini-chromosome loss relative to wt, using a single-cell quantitative chromoso PMID:25823586
- EAT1: null, heterozygous diploid, systematic mutation set, >1.5 fold increase in mini-chromosome loss relative to wt, using a single-cell quantitative chromoso PMID:25823586
- CLN3: null, heterozygous diploid, systematic mutation set, >1.5 fold increase in mini-chromosome loss relative to wt, using a single-cell quantitative chromoso PMID:25823586; overexpression, systematic mutation set, a-like faker (ALF) assay, dosage chromosome instability (dCIN) involving chromosome loss, rearrangement and/or gene conversion PMID:27551064; overexpression, systematic mutation set, chromosome transmission fidelity (CTF) assay, dosage chromosome instability (dCIN) involving chromosome loss PMID:27551064
- HSM3: null, heterozygous diploid, systematic mutation set, diploid bimater (BiM) assay, haploinsufficiency results in chromosome instability (CIN); scored >= 2 standard deviations above th PMID:23825022; null, heterozygous diploid, systematic mutation set, >1.5 fold increase in mini-chromosome loss relative to wt, using a single-cell quantitative chromoso PMID:25823586
- IZH1: null, heterozygous diploid, systematic mutation set, diploid bimater (BiM) assay, haploinsufficiency results in chromosome instability (CIN); scored >= 2 standard deviations above th PMID:23825022
- FUS2: null, heterozygous diploid, systematic mutation set, diploid bimater (BiM) assay, haploinsufficiency results in chromosome instability (CIN); scored >= 2 standard deviations above th PMID:23825022
- TAF14: null, classical genetics, increase in chromosome instability (CIN) relative to wt using a single-cell quantitative chromosome  PMID:36350688
- EAF6: null, heterozygous diploid, systematic mutation set, diploid bimater (BiM) assay, haploinsufficiency results in chromosome instability (CIN); scored >= 2 standard deviations above th PMID:23825022
- IRC18: null, heterozygous diploid, systematic mutation set, diploid bimater (BiM) assay, haploinsufficiency results in chromosome instability (CIN); scored >= 2 standard deviations above th PMID:23825022; null, heterozygous diploid, systematic mutation set, >1.5 fold increase in mini-chromosome loss relative to wt, using a single-cell quantitative chromoso PMID:25823586
- VTS1: overexpression, systematic mutation set, a-like faker (ALF) assay, dosage chromosome instability (dCIN) involving chromosome loss, rearrangement and/or gene conversion PMID:27551064
- IRR1: overexpression, systematic mutation set, chromosome transmission fidelity (CTF) assay, dosage chromosome instability (dCIN) involving chromosome loss PMID:27551064
- MSH2: null, classical genetics, increased gross chromosomal rearrangements PMID:22912599; null, heterozygous diploid, systematic mutation set, diploid bimater (BiM) assay, haploinsufficiency results in chromosome instability (CIN); scored >= 2 standard deviations above th PMID:23825022
- RNH202: overexpression, systematic mutation set, chromosome transmission fidelity (CTF) assay, dosage chromosome instability (dCIN) involving chromosome loss PMID:27551064
- PNS1: null, heterozygous diploid, systematic mutation set, diploid bimater (BiM) assay, haploinsufficiency results in chromosome instability (CIN); scored >= 2 standard deviations above th PMID:23825022; null, heterozygous diploid, systematic mutation set, >1.5 fold increase in mini-chromosome loss relative to wt, using a single-cell quantitative chromoso PMID:25823586
- PAC10: null, classical genetics, reduced temperature (15°C), 30% of cells show minichromosome loss, compared to less than 0.5% of wild type cells PMID:16582437
- KAR3: null, heterozygous diploid, systematic mutation set, diploid bimater (BiM) assay, haploinsufficiency results in chromosome instability (CIN); scored >= 2 standard deviations above th PMID:23825022; null, heterozygous diploid, systematic mutation set, >1.5 fold increase in mini-chromosome loss relative to wt, using a single-cell quantitative chromoso PMID:25823586; overexpression, systematic mutation set, a-like faker (ALF) assay, dosage chromosome instability (dCIN) involving chromosome loss, rearrangement and/or gene conversion PMID:27551064
- RMD6: null, heterozygous diploid, systematic mutation set, diploid bimater (BiM) assay, haploinsufficiency results in chromosome instability (CIN); scored >= 2 standard deviations above th PMID:23825022
